microRNA set: phosphatidylinositol-45-bisphosphate binding
Species: Homo sapiens
Database: miEAA, miRPathDB GO Molecular function mature

microRNAs (1):
hsa-miR-206
